Organism: Homo sapiens
Source: miEAA, GO Annotations indirect mature

microRNAs (107):
hsa-let-7a-5p, hsa-let-7b-5p, hsa-let-7c-5p, hsa-let-7d-5p, hsa-let-7e-5p, hsa-let-7f-5p, hsa-let-7g-5p, hsa-let-7i-5p, hsa-miR-1-3p, hsa-miR-106a-3p, hsa-miR-1200, hsa-miR-122-5p, hsa-miR-1225-3p, hsa-miR-1233-3p, hsa-miR-124-3p, hsa-miR-1304-5p, hsa-miR-130a-3p, hsa-miR-130b-3p, hsa-miR-134-5p, hsa-miR-149-5p, hsa-miR-183-5p, hsa-miR-188-3p, hsa-miR-192-5p, hsa-miR-193b-3p, hsa-miR-196a-5p,
hsa-miR-1976, hsa-miR-202-3p, hsa-miR-20a-5p, hsa-miR-215-5p, hsa-miR-218-5p, hsa-miR-222-3p, hsa-miR-23a-5p, hsa-miR-23b-5p, hsa-miR-2467-5p, hsa-miR-301a-3p, hsa-miR-301b-3p, hsa-miR-3118, hsa-miR-3135b, hsa-miR-3136-5p, hsa-miR-3151-3p, hsa-miR-3152-5p, hsa-miR-3188, hsa-miR-324-3p, hsa-miR-339-5p, hsa-miR-3614-5p, hsa-miR-3652, hsa-miR-3664-3p, hsa-miR-3666, hsa-miR-377-5p, hsa-miR-3929,
hsa-miR-3975, hsa-miR-4266, hsa-miR-4279, hsa-miR-4295, hsa-miR-4323, hsa-miR-4324, hsa-miR-4430, hsa-miR-4433a-3p, hsa-miR-4439, hsa-miR-4458, hsa-miR-4478, hsa-miR-4500, hsa-miR-4513, hsa-miR-4514, hsa-miR-454-3p, hsa-miR-4645-5p, hsa-miR-4673, hsa-miR-4692, hsa-miR-4695-5p, hsa-miR-4722-3p, hsa-miR-4768-3p, hsa-miR-4779, hsa-miR-485-5p, hsa-miR-498-5p, hsa-miR-4999-3p,
hsa-miR-504-3p, hsa-miR-510-5p, hsa-miR-512-5p, hsa-miR-5197-5p, hsa-miR-544b, hsa-miR-5571-5p, hsa-miR-593-5p, hsa-miR-6086, hsa-miR-619-5p, hsa-miR-6500-3p, hsa-miR-6506-5p, hsa-miR-660-3p, hsa-miR-665, hsa-miR-6727-3p, hsa-miR-6729-3p, hsa-miR-6747-3p, hsa-miR-6765-5p, hsa-miR-6791-3p, hsa-miR-6807-5p, hsa-miR-6829-3p, hsa-miR-6836-3p, hsa-miR-6855-3p, hsa-miR-6856-3p, hsa-miR-6857-3p, hsa-miR-6869-5p,
hsa-miR-6884-5p, hsa-miR-6894-5p, hsa-miR-7160-5p, hsa-miR-7162-3p, hsa-miR-767-5p, hsa-miR-93-5p, hsa-miR-98-5p

microRNA set: DNA replication factor C complex (GO:0005663)
